Organism: Homo sapiens
Source: DSigDB
Evidence: approved drug, PubChem bioassay activity

Targets (4):
- ACHE (acetylcholinesterase (Yt blood group)): IC50 0.2 uM; Ki 0.79 uM; Ki 0.8 uM; Ki 4.8 uM
- CHRM1 (cholinergic receptor muscarinic 1)
- ABCB1 (ATP binding cassette subfamily B member 1)
- GRK2 (G protein-coupled receptor kinase 2)

Compound: Edrophonium chloride
